developmental and epileptic encephalopathy 97
Xenopus laevis, Alliance of Genome Resources disease annotations

A developmental and epileptic encephalopathy characterized by onset of seizures in the first months of life that has material basis in heterozygous mutation in the CELF2 gene on chromosome 10p14.

Identifier: DOID:0070383
Synonyms: DEE97; early infantile epileptic encephalopathy 97
Parent terms: is a autosomal dominant disease; is a developmental and epileptic encephalopathy
Evidence codes: IEA electronic annotation

Associated genes (2):
- celf2.L (CUGBP, Elav-like family member 2 L homeolog): implicated via orthology, IEA based on CELF2 (Hsa)
- celf2.S (CUGBP, Elav-like family member 2 S homeolog): implicated via orthology, IEA based on CELF2 (Hsa)
